Curated Gene Ontology annotations of one organism
Evidence codes: EXP inferred from experiment; IDA direct assay; IPI physical interaction; ISS sequence or structural similarity

cytoplasm (cellular component, GO:0005737)
- aspC (Probable aspartate/prephenate aminotransferase): located in, ISS

DNA polymerase activity (molecular function, GO:0034061)
- polA (DNA polymerase I, thermostable): enables, ISS

L-aspartate:2-oxoglutarate transaminase activity (molecular function, GO:0004069)
- aspC: enables, ISS

L-aspartate:prephenate transaminase activity (molecular function, GO:0033853)
- aspC: enables, ISS

L-lactate dehydrogenase (NAD+) activity (molecular function, GO:0004459)
- ldh (L-lactate dehydrogenase): enables, EXP PMID:4019440

NAD binding (molecular function, GO:0051287)
- gap (Glyceraldehyde-3-phosphate dehydrogenase): enables, IDA PMID:8611563

glyceraldehyde-3-phosphate dehydrogenase (NAD+) (phosphorylating) activity (molecular function, GO:0004365)
- gap: enables, ISS

glycerol kinase activity (molecular function, GO:0004370)
- glpK (Glycerol kinase): enables, ISS

identical protein binding (molecular function, GO:0042802)
- rex (Redox-sensing transcriptional repressor Rex): enables, IPI with UniProtKB:Q9X2V5 PMID:15642260

metallocarboxypeptidase activity (molecular function, GO:0004181)
- P42663 (Thermostable carboxypeptidase 1): enables, IDA PMID:8862545

protein binding (molecular function, GO:0005515)
- ffh (Signal recognition particle protein): enables, IPI with UniProtKB:P83749 PMID:14724630; enables, IPI with UniProtKB:P83749 PMID:14726591; enables, IPI with UniProtKB:P83749 PMID:21151118
- ftsY (Signal recognition particle receptor FtsY): enables, IPI with UniProtKB:O07347 PMID:14724630; enables, IPI with UniProtKB:O07347 PMID:14726591; enables, IPI with UniProtKB:O07347 PMID:21151118

sigma factor activity (molecular function, GO:0016987)
- sigA (RNA polymerase sigma factor SigA): enables, IDA PMID:11931761

site-specific DNA-methyltransferase (adenine-specific) activity (molecular function, GO:0009007)
- taqIM (Type II methyltransferase M.TaqI): enables, EXP PMID:9931007

zinc ion binding (molecular function, GO:0008270)
- P42663: enables, IDA PMID:8862545

glycerol metabolic process (biological process, GO:0006071)
- glpK: involved in, ISS

proteolysis (biological process, GO:0006508)
- P42663: involved in, IDA PMID:8862545

Organism: Thermus aquaticus
